TEA CONSUMPTION
Homo sapiens, Enrichr library GWAS Catalog 2025

Set type: genes mapped to variants associated with a trait
Resource: https://www.ebi.ac.uk/gwas

Genes (55):
- ABCG2 (ATP binding cassette subfamily G member 2 (JR blood group))
- AHR (aryl hydrocarbon receptor)
- ALDH2 (aldehyde dehydrogenase 2 family member)
- ALG6 (ALG6 alpha-1,3-glucosyltransferase)
- ARL4A (ARF like GTPase 4A)
- ARNT (aryl hydrocarbon receptor nuclear translocator)
- ARPP21 (cAMP regulated phosphoprotein 21)
- ARTN (artemin)
- BMAL1 (basic helix-loop-helix ARNT like 1)
- BRAP (BRCA1 associated protein)
- CAMK1D (calcium/calmodulin dependent protein kinase ID)
- CSMD1 (CUB and Sushi multiple domains 1)
- CUL9 (cullin 9)
- CYP1A1 (cytochrome P450 family 1 subfamily A member 1)
- DENND1A (DENN domain containing 1A)
- ELAVL4 (ELAV like RNA binding protein 4)
- EPHA3 (EPH receptor A3)
- ESRRG (estrogen related receptor gamma)
- FANCL (FA complementation group L)
- GYPC (glycophorin C (Gerbich blood group))
- HECTD4 (HECT domain E3 ubiquitin protein ligase 4)
- KCNB2 (potassium voltage-gated channel subfamily B member 2)
- LAMA2 (laminin subunit alpha 2)
- MAPKAPK5 (MAPK activated protein kinase 5)
- MGMT (O-6-methylguanine-DNA methyltransferase)
- MSH6 (mutS homolog 6)
- MYT1 (myelin transcription factor 1)
- NAA25 (N-alpha-acetyltransferase 25, NatB auxiliary subunit)
- NOX3 (NADPH oxidase 3)
- NRXN3 (neurexin 3)
- OLIG2 (oligodendrocyte transcription factor 2)
- OR2W3 (olfactory receptor family 2 subfamily W member 3)
- OR5A2 (olfactory receptor family 5 subfamily A member 2)
- PKHD1 (PKHD1 ciliary IPT domain containing fibrocystin/polyductin)
- PLEKHH3 (pleckstrin homology, MyTH4 and FERM domain containing H3)
- POU6F2 (POU class 6 homeobox 2)
- RABGAP1L (RAB GTPase activating protein 1 like)
- SAMD4A (sterile alpha motif domain containing 4A)
- SLC35D3 (solute carrier family 35 member D3)
- SLC8A1 (solute carrier family 8 member A1)
- SNX13 (sorting nexin 13)
- SOX6 (SRY-box transcription factor 6)
- SRRM3 (serine/arginine repetitive matrix 3)
- STAP2 (signal transducing adaptor family member 2)
- SUGP1 (SURP and G-patch domain containing 1)
- TAS2R38 (taste 2 receptor member 38)
- TAS2R42 (taste 2 receptor member 42)
- TCF4 (transcription factor 4)
- TEF (TEF transcription factor, PAR bZIP family member)
- TMEM116 (transmembrane protein 116)
- TRABD2B (TraB domain containing 2B)
- TRAIP (TRAF interacting protein)
- TRHDE (thyrotropin releasing hormone degrading enzyme)
- TUBG2 (tubulin gamma 2)
- ZNF618 (zinc finger protein 618)
